TOVORAFENIB
Homo sapiens, DGIdb

Targets (4):
- ARAF (A-Raf proto-oncogene, serine/threonine kinase): inhibitor; ChEMBL, MyCancerGenomeClinicalTrial
- RAF1 (Raf-1 proto-oncogene, serine/threonine kinase): inhibitor; ChEMBL, MyCancerGenomeClinicalTrial
- ZHX2 (zinc fingers and homeoboxes 2): TTD
- BRAF (B-Raf proto-oncogene, serine/threonine kinase): inhibitor; ChEMBL, GuideToPharmacology, JAX-CKB, MyCancerGenomeClinicalTrial
